Organism: Arabidopsis thaliana
Source: miEAA, GO Annotations indirect mature

microRNAs (3):
ath-miR160b ath-miR160a-5p ath-miR160c-5p

microRNA set: root cap development (GO:0048829)
